# MBNL1-AS1

Organism: Homo sapiens
Source: Enrichr library lncHUB lncRNA Co-Expression
Set type: genes whose expression correlates most with the named gene across public RNA-seq samples
Resource: https://amp.pharm.mssm.edu/lnchub/

Genes (100):
MBNL1 ITGA7 TPM2 GID4 ALDH1B1 ITGA8 RAB9B TSPAN2 FBXL22 DACT3 VCL POPDC2 KANK2 RASL12 SMTN TAGLN GPR21 NIBAN1 LMOD1 NDE1 DMPK ARHGAP10 DSTN NEURL1B FOXN3
CNN1 MYLK SPOP RAP1A PGM5 CSRP1 JPH2 FLNC PTGES3L C11orf96 TAF10 FILIP1 MRGPRF EOGT SPEG DIXDC1 AOC3 CFL2 TGFB1I1 MYOCD FBXO32 IRAG1 CPED1 SGCA DMD
CACNA1C MAP3K20 FILIP1L SYNC HSPB6 PPP1R14A NEXN MYL9 KCNMA1 TRPC4 ITGB1BP2 ILK C8orf88 CASQ2 FLNA POPDC1 SORBS1 TPM1 SYNM PRUNE2 PDLIM7 ACTG2 PPP1R12A BAG2 HMCN2
SYNPO2 DES MYH11 ACTN1 PLN TACR2 TNS1 ASB2 PDLIM3 FERMT2 SLMAP PRKG1 ACTA2 KCNMB1 PPP1R12B PALLD MSRB3 PCSK7 SRF LPP RAB23 SVIL CDC42EP3 CALD1 LSM11
